Organism: Xenopus laevis
Source: Gene Ontology annotations
Aspect: molecular function
Evidence codes: IEA electronic annotation

Genes annotated directly (1):
- chst3.L: enables, IEA

GO term: keratan sulfotransferase activity
Catalysis of the reaction: 3'-phosphoadenosine 5'-phosphosulfate + keratan = adenosine 3',5'-bisphosphate + keratan 6'-sulfate.
Identifier: GO:0045130
Synonyms: keratan sulfate Gal-6-sulfotransferase activity; keratan sulphotransferase activity
Parent terms: is a proteoglycan sulfotransferase activity
